# negative regulation of type II interferon production

Organism: Gallus gallus
Source: Gene Ontology annotations
Aspect: biological process
Evidence codes: IDA direct assay; IEA electronic annotation

Any process that stops, prevents, or reduces the frequency, rate, or extent of interferon-gamma production. Interferon-gamma is also known as type II interferon.

Genes annotated directly (1):
- IL10 (interleukin 10): involved in, IDA PMID:15294985

Genes annotated directly: involved in, IEA (7):
- TLR4 (toll like receptor 4)
- ZC3H12A (zinc finger CCCH-type containing 12A)
- RARA (retinoic acid receptor alpha)
- GAS6 (growth arrest specific 6)
- LAPTM5 (lysosomal protein transmembrane 5)
- C1QBP (complement C1q binding protein)
- IL33R (interleukin 33 receptor)

Identifier: GO:0032689
Synonyms: down regulation of interferon-gamma production; down-regulation of interferon-gamma production; downregulation of interferon-gamma production; negative regulation of interferon-gamma production
Parent terms: is a negative regulation of cytokine production; is a regulation of type II interferon production
Regulates: negatively regulates type II interferon production
